Transcription factor: ELK3 (ETS transcription factor ELK3)
Species: Homo sapiens
Database: ChEA3 tissue library, brain
Content: genes co-expressed with the factor in samples of this tissue

Co-expressed genes (300):
MYOF, S100A11, ITGB1, LAMC1, CAVIN1, CAV1, NIBAN2, CAPN2, CD109, TGFBR2, WDR1, IQGAP1, PIEZO1, TRAM2, EHD2, MSN, EMP1, TAGLN2, TNFRSF10D, ADAM9, TGFB1, DCBLD2, CALU, LGALS1, FN1,
ANXA1, FBN1, PLAU, S100A16, MYH9, LTBP2, LAMB1, ITGA5, SHC1, PLP2, CD164, PLOD1, PLOD2, OSMR, TLN1, RHOC, TNFRSF12A, SPOCD1, NT5E, LOXL2, ITGA3, LOX, MMP14, CLIC4, S100A6,
EFEMP2, VCL, S100A10, GNG12, TIMP1, FLNC, EMP3, PLAT, COL6A2, CAP1, GLIPR1, SERPINE1, TPM4, LOXL1, P4HB, GALNT10, WWTR1, CD59, SEC24D, MMP2, ADAM12, PXN, ARSJ, LAMA4, ERRFI1,
ACTN1, INHBA, LIMA1, CAV2, CRIM1, IRAK1, FURIN, SPARC, ANXA2, STEAP3, GJD3, FOXL1, ANXA5, ZYX, TCIRG1, ITPR3, FXYD5, MVP, APCDD1L, COPZ2, FLNB, TXNDC5, MYO1C, ECE1, SLC38A2,
FSTL1, SLC4A2, ACTN4, SNAI2, CD44, SEC61A1, KIRREL1, LTBP1, ADAMTS12, ANPEP, PPIB, CAPG, EHBP1L1, ITGB5, COL4A1, PLAUR, ARHGAP29, IL1R1, LAPTM4A, CREB3L1, TGM2, LASP1, HEG1, SQOR, RRBP1,
GBP3, COL5A2, COL5A1, IFI16, CAVIN3, KDELR3, MLPH, NRP1, TGFB1I1, MXRA5, AHR, COL1A2, CALD1, F2RL1, SRPX, ADAMTSL1, CALR, MYL12A, GALNT5, LIF, FBLIM1, FLNA, SVIL, PALLD, ADAM19,
AMIGO2, TAGLN, PKM, AHNAK, MARVELD1, NID1, IGFBP7, TIMP2, TOR4A, ITGAV, FAM114A1, FRMD6, FKBP10, GFPT2, PARVA, COL4A2, ETS1, ERAP2, FOSL1, FNDC3B, COL1A1, CCDC80, NID2, FKBP9, CHPF2,
TPM2, THBS1, DDR2, CDCP1, MYL9, IGFBP6, CD151, ITGB3, COL6A1, RTL3, QSOX1, SELENON, GRN, MCFD2, PCOLCE, ENG, COL6A3, CSPG4, RAB31, CDKN2B, HIF1A, SLC20A1, RUNX1, ITPRIPL2, SH2B3,
TBX18, DAB2, MYO1E, HEXB, LTBP3, ACTR3, PTGER2, NNMT, GANAB, PLOD3, POGLUT3, NIBAN1, ATL3, TMCO4, FAM120A, CTHRC1, ASPH, WNT5A, CCN2, BMP1, P4HA2, FOSL2, SLFN5, PRRX1, ARHGAP18,
FOXC2, PDGFRB, CCL2, SERPINH1, RRAS, TWF1, SCARF2, ECM1, TNFRSF1A, CARD10, ITGA11, LRRC59, LGALS3, RARG, LRP10, TM4SF1, TMED7, TRAM1, HSPG2, PALM2AKAP2, ERGIC1, EMILIN1, SYDE1, FZD6, MYLK,
EHD4, PEAR1, ADGRE5, CAST, SMTN, ADM, TEAD1, ADGRL4, SEPTIN2, MBNL1, SBNO2, LPCAT2, PLXND1, SRPX2, CCN1, KCNN4, GATA6, STT3A, TSPO, FAM20C, ANKRD52, PFN1, FSTL3, SPRY4, PXDN,
PAPSS2, HDLBP, PERM1, CFH, ARPC1B, SDC4, CTSZ, FLII, PDIA3, IER3, GALNT2, TGFBI, MT2A, RHOJ, CCDC9B, ITPRID2, XXBAC-BPG246D15.9, CORO1C, FHOD1, BZW1, SLCO2A1, SLC12A4, KANK2, COL13A1, PVR
